PMC7803529-aging-12-104120-s002.xlsx-down ShSETD Vs Control-Unnamed 1
Homo sapiens, Enrichr library Rummagene signatures

Study: PMC7803529
Set type: gene sets mined from supplementary tables of open-access papers
Resource: https://rummagene.com/

Labelled down (424):
PKNOX2, CADM1, NUP54, FRAS1, PLCXD1, POLR1B, FRAT2, PTGFRN, ARIH2, CECR2, MAFB, MRPL23, SNAI2, FAR2, POLR2J2, ISL2, FYN, POLR2J3, DIRAS1, ZNF512, FNDC3A, NEFM, IFITM1, BEX1, CCDC8,
RADX, SLC7A3, SYNGR1, RPS6KA2, SLC35F1, FSTL1, EPHA7, RBM20, POU3F2, SOX4, CALCA, SMIM10L1, NPPC, EPHA6, JPH3, CA2, PALD1, CKMT1B, NFIA, GALNT12, LTBP1, NALF2, KLRG2, CLNS1A, ADAM23,
CD302, ZNF703, FMN2, ELOVL4, FEM1B, CLCN3, GALNT16, PODXL2, KIT, EPB41, RBP1, HTRA1, RBM26, SMARCA4, HSDL2, KCTD12, EEF2, PELI2, TIMP3, PDCD4, POU4F1, MYCBP2, ADD2, ZYG11A, MGARP,
GLUL, PNMA2, POPDC1, TSPAN7, ASNS, VOPP1, TIAM1, ZNF629, PPP1R14C, PABPC4L, DOCK6, HMX1, FREM2, CDX2, HOXA9, APBA2, NDFIP2, DPYSL4, RARB, BOD1L2, COL2A1, RAB3A, FOXD3, TWIST1, AARSD1,
HBQ1, BEX4, ZNF704, COL6A1, DCP1B, TIGD2, UNC5B, SRP54, FHL1, GPR50, MOXD1, RNF157, MAZ, SCARF2, NR2F1, NUP153, SLC22A23, WNT5A, MAF, REEP1, RERE, MSI1, EPB41L3, ATPAF1, CREB5,
JPH1, TTK, HOXA5, PNMA8A, DMC1, NRCAM, GPR27, SLC16A1, HOXD13, SIX2, TLE4, MATK, PIK3R2, EMILIN3, TENM1, SLC47A1, SUSD5, APIP, TNIK, PACSIN2, ADCY1, HAGH, ARRDC4, LYSMD1, HIC2,
NGEF, CENPV, TRIM71, MSX2, SHISA8, NR2F2, PCED1A, NKX6-1, ALDOA, SLC6A15, KCNQ2, ZIC5, BEX2, TET1, GOLGB1, IGSF9B, SDK2, CCDC181, ZNF22, KLF9, DYNLT2B, UCHL1, HYKK, SHMT2, MID1IP1,
REEP2, ATP5MC2, CBX2, DNAJC12, COL5A1, GXYLT2, HAND1, MAP7D2, EFHD1, H3-5, ATP1B2, SERPINF1, CPVL, ZNF503, HOXB8, P2RY1, LRP3, RGMA, TBX1, LONRF2, SMO, NOMO1, POU3F3, PARM1, CCDC92,
ASPNAT, PPIE, PRKACA, UQCC5, ALX1, MRNIP, LPAR3, TBX3, GAA, PSTPIP2, GAS1, RPL31, EYA4, DIPK1B, SALL1, HOXA10, FBLN5, SLC27A2, ZNF280B, NPTX2, FLT4, ELOVL2, CDKN2A, CABLES1, DCP2,
MID1, PRR14, NME4, KIF1A, GSTM2, GPC3, PLD3, RNF150, PARP2, GALNT13, ZCCHC18, IFITM3, TSC22D3, NELL2, GNG7, AMOT, GFI1, WDR17, SMOC1, HOXB9, RPS24, NDUFB1, GLDC, LUC7L3, CTH,
HEY1, AMPH, ID2, ZIC3, PPM1E, KCNJ8, KCNG1, ANKRD46, SNCB, ITPRIPL1, CNTNAP2, SH3PXD2A, LAMA1, NOMO3, IQGAP2, RPL37A, SKIC8, RAB39A, MTA1, STK32C, POLR1D, TXNIP, CERS1, NOTCH3, GNPAT,
GPM6B, ADGRA2, SLC25A27, BTBD3, LIG1, BCAT2, NUP62CL, HOXA6, RPL22L1, SEPTIN3, FMC1, NUDT10, PCSK1N, RADIL, NUDT11, EN2, IFT46, NRN1, DLX2, CACNA1H, TBX18, SON, NID2, GAL, IGDCC3,
BMP7, KIF5A, DICER1, DPYSL5, APOE, SYPL2, PLTP, CPE, BEX3, ILF3, EBF3, MACROH2A2, YPEL3, ARL8A, POLR3K, ADGRL3, MTSS2, RIMS4, RHOU, POLR2J, FBN2, NOMO2, CERS2, FOXG1, IGF1R,
MAPRE2, FOXC1, LINGO1, KIF26A, SLITRK5, SESN3, LSM11, AUTS2, FOXF2, RNASEH2A, CKB, TARBP1, NOVA1, LRP11, ACAD11, MTARC1, CRABP2, NLRP1, NEFL, ZNF362, SALL2, PCDH10, RPL37AP8, ID4, FLNC,
F2R, TUBB2B, ZIC2, ARHGEF6, TUB, ARL10, NDUFA13, SMAD9, SLC47A2, SLIT2, HS3ST3A1, HDAC2, IGFBP2, H3-3A, PTGES3L-AARSD1, CKMT1A, CORO1B, NRARP, KANK2, MAP2K6, TBX20, TP53, DNAJC6, VASH1, PNISR,
NRTN, GRPEL2, IRS4, PPP1R14A, CA8, CIP2A, LIN28B, COL25A1, ZNF146, TOMM6, PLAGL1, MRPL37, PTPRU, IGFBP5, ABLIM1, RGS16, MPI, MGST2, RPS6, KCNK1, ALDH2, NSD1, KRT18, RABGGTB, SUGP2,
INA, RPL28, VANGL2, ACVR2B, AS3MT, HOXA13, ULK2, GPC6, RHEB, UBA2, HOXA11, PCDH9, WIPF1, RAMP1, BOD1, EML1, GPR160, CCND2, RPL24, ZCCHC12, SLAIN1, FMC1-LUC7L2, ZGRF1, ANO5
